Organism: Rattus norvegicus
Source: Gene Ontology annotations
Aspect: molecular function
Evidence codes: IBA biological aspect of ancestor; IDA direct assay; IEA electronic annotation; IPI physical interaction; ISO sequence orthology; ISS sequence or structural similarity

Genes annotated directly (16):
- Arrb2 (arrestin, beta 2): enables, IPI with Mapk3 PMID:19200235; IPI with Mapk1 PMID:19200235
- Dusp1 (dual specificity phosphatase 1): enables, IEA; ISS; ISO
- Ep300 (EP300 lysine acetyltransferase): enables, IPI with Mapk1 PMID:10363932
- Iqgap1 (IQ motif containing GTPase activating protein 1): enables, IPI with Mapk1 PMID:23987506
- Map3k1: enables, IPI with Mapk1 PMID:12049732
- Mapkapk2: enables, IBA
- Mapkapk3: enables, IBA
- Mapkapk5: enables, IBA; ISO
- Mical2 (microtubule associated monooxygenase, calponin and LIM domain containing 2): enables, ISS; ISO
- Pebp1 (phosphatidylethanolamine binding protein 1): enables, IDA PMID:10490027
- Plcb4 (phospholipase C, beta 4): enables, IPI with Mapk1 PMID:15582671
- Ppm1d (protein phosphatase, Mg2+/Mn2+ dependent, 1D): enables, IBA; IEA; ISO
- Prkg2: enables, ISS; IEA; ISO
- Ptafr (platelet-activating factor receptor): enables, IDA PMID:23911909
- Stau2 (staufen double-stranded RNA binding protein 2): enables, IDA PMID:18492489
- Tpr (translocated promoter region, nuclear basket protein): enables, ISS; ISO

Genes annotated directly: enables, IEA; ISO (5):
Abl1 Atf7 Dusp16 Mapk8ip1 Ptprj

Genes annotated directly: enables, ISO (12):
Ace Cdk5rap3 Dusp2 Gch1 Gtf2i Map2k4 Map2k7 Mapk7 Nbr1 Rps6ka1 Sirt1 Tnip1

Shown not to apply (1):
- Diras1 (DIRAS family GTPase 1): enables, ISO

Further genes annotated to more specific terms (7):
Dusp10, Mapk14, Nfatc1, Prkg1, Prmt1, Spag9, Tab1

GO term: mitogen-activated protein kinase binding
Binding to a mitogen-activated protein kinase.
Identifier: GO:0051019
Synonyms: MAP kinase binding; MAPK binding
Parent terms: is a protein kinase binding
Child terms with annotated genes: mitogen-activated protein kinase p38 binding (9)
